# congenital dyserythropoietic anemia type I

Organism: Rattus norvegicus
Source: Rat Genome Database disease ontology annotations
Evidence codes: ISO sequence orthology

A congenital dyserythropoietic anemia characterized by autosomal recessive inheritance of macrocytic anemia, ineffective erythropoiesis, and secondary hemochromatosis.

Genes annotated directly (1):
- Cdan1 (codanin 1): ISO from ClinVar PMID:12434312

Further genes annotated to more specific terms (1):
- Cdin1 (CDAN1 interacting nuclease 1)

Identifier: DOID:0111396
Synonyms: CDA1; CDA I; CDA type 1; CDA type I; Congenital dyserythropoietic anaemia type 1; congenital dyserythropoietic anaemia type I
Parent terms: is a congenital dyserythropoietic anemia
Child terms with annotated genes: congenital dyserythropoietic anemia type Ib (1); congenital dyserythropoietic anemia type Ia (1)
